Gene list: positive regulation of metallopeptidase activity (GO:1905050)
Species: Drosophila melanogaster
Database: FlyEnrichr library GO Biological Process GeneRIF Predicted zscore
Set type: genes predicted for the term from their co-expression with genes already linked to it

Genes (96):
18w alpha-Cat Apc2 bou bowl Cbp80 Cdc6 Cep135 ci ck crb CSN1b CtBP dan danr Dcp-1 Delta Dlish dlp Doc1 Doc2 Doc3 dpp Drice ds
ec ed Egfr egg en exd fj ft fz fz2 gammaTub23C Gli glo grh halo HDAC1 Hel25E heph hpo ihog Inx2 Inx3 kni kuk l(2)gl
Lac Mad mav MED24 mth N net NetA neur nkd noc numb odd ogre pbl pea PlexB pzg robo2 rump salm sas sdk Septin5 Ser
shg sinu smo sn spo Spt6 Stim Su(H) Su(var)3-9 tgo tkv tld Tollo Top2 trn twi uif upd1 Utx wg wls
